Organism: Caenorhabditis elegans
Source: WormEnrichr library GO Biological Process GeneRIF Predicted zscore
Set type: genes predicted for the term from their co-expression with genes already linked to it

Genes (200):
athp-1, nos-1, cyld-1, nhl-2, mre-11, chs-1, npp-21, tmem-131, lat-1, pqn-20, pole-1, luc-7L3, T19B4.5, zyg-9, ints-1, dgk-4, ama-1, nte-1, smc-4, F23H11.2, xpo-1, T11G6.5, let-765, rmh-1, dcaf-1,
mut-7, vab-1, crml-1, C01F1.6, C06A1.4, F54E12.2, puf-5, zyg-11, fcho-1, F25G6.9, cmtr-1, dhhc-8, unc-40, pis-1, slfl-5, Y57A10A.31, cgh-1, sinh-1, mrp-7, C09D4.4, C50B6.3, mel-28, ttc-17, bltp-2, C50F2.2,
C50E3.5, cpg-1, pod-1, xpf-1, parp-1, rskn-1, dab-1, Y53F4B.9, bath-40, dog-1, ptc-1, F22G12.4, clk-2, M04F3.5, M01B12.4, R119.1, efa-6, F56C9.10, dock-11, taf-6.2, npp-12, lin-13, F26F2.7, D1044.6, hum-2,
npp-14, sep-1, nemp-1, sel-5, sqv-5, F41H10.3, gld-3, pid-5, egg-6, rev-3, kin-4, gld-4, W04A8.6, tbc-2, attf-3, nmy-2, F33E11.3, Y41D4B.4, nefr-1, hecd-1, npp-3, F53F8.5, pgap-1, Y48G1C.8, tbcd-1,
chc-1, M03C11.3, npp-9, acs-13, gldi-2, let-711, F53C11.5, Y50D7A.8, scc-2, rme-2, rict-1, sax-7, ztf-20, hrpu-1, ima-2, Y59A8B.21, B0511.12, srgp-1, daz-1, nfx-1, xnd-1, gpa-16, F55A12.5, memi-1, mask-1,
inpp-4B, pqn-87, psme-4, Y34D9A.7, msh-6, wdr-5.3, sumv-1, ppm-1.D, wee-1.3, ikke-1, hrde-1, dagl-2, lin-36, ced-3, F45F2.10, maco-1, cye-1, hcp-1, smc-6, pup-2, gla-3, hpo-40, glp-1, pqn-59, lex-1,
Y56A3A.16, T21B10.3, puf-8, wago-1, gex-3, efr-3, hmp-2, sur-2, tbc-9, ints-2, ubxn-6, gsox-1, unc-71, lin-45, slmp-1, npp-7, cip-2A, C32D5.10, cbd-1, sin-3, rrf-3, trcs-2, snrp-200, puf-11, fnip-2,
lem-3, mip-2, wrn-1, duo-1, apc-17, M106.2, F26G1.1, him-1, mex-1, uba-1, par-3, npp-10, aap-1, rbc-2, dna-2, mrp-4, R10H10.7, F31F6.1, duo-3, par-4, npp-6, ZK688.5, met-2, K12D12.5, apr-1

Set: peptide biosynthetic process (GO:0043043)
